epidermal superficial stratum
Danio rerio, Alliance of Genome Resources curated wild-type expression

The outer layer of the epidermis.  The living cells form single cell layer, the outer surface of which is ornamented with microridges. These outer epidermal cells are not renewed periodically, but are individually replaced when dead.

Identifier: ZFA:0001179
Parent terms: is a anatomical entity; is a portion of tissue; part of epidermis
Aspect: zebrafish anatomy

Genes expressed here (16):
- abcb5 (ATP binding cassette subfamily B member 5): (Segmentation:20-25 somites, RNA in situ); (Segmentation:26+ somites, RNA in situ); 1 more
- anxa11b (annexin A11b): (Larval:Protruding-mouth, RNA in situ) PMID:22421042
- anxa1a (annexin A1a): (Larval:Protruding-mouth, RNA in situ) PMID:22421042
- anxa1b (annexin A1b): (Larval:Protruding-mouth, RNA in situ) PMID:22421042
- anxa2a (annexin A2a): (Larval:Protruding-mouth, RNA in situ) PMID:22421042
- apoeb (apolipoprotein Eb): (Larval:Day 4, RNA in situ) PMID:25633982; (Larval:Day 5, RNA in situ) PMID:25633982
- capns1a (calpain, small subunit 1 a): (Pharyngula:Prim-5, RNA in situ) PMID:18265014
- capns1b (calpain, small subunit 1 b): (Pharyngula:Prim-5, RNA in situ) PMID:18265014
- cav1 (caveolin 1): (Pharyngula:Prim-25, RNA in situ) PMID:17550965; (Larval:Protruding-mouth, RNA in situ) PMID:17550965; 1 more
- elovl7b (ELOVL fatty acid elongase 7b): (Pharyngula:Prim-5, RNA in situ); (Pharyngula:Prim-25, RNA in situ); 3 more
- fosab (Fos proto-oncogene, AP-1 transcription factor subunit b): (Larval:Day 5, RNA in situ) PMID:37664458
- gjb8 (gap junction protein beta 8): (Pharyngula:Prim-5, RNA in situ) PMID:35325106
- gpx4a (glutathione peroxidase 4a): (Pharyngula:Prim-25, RNA in situ) PMID:26315538
- krt4 (keratin 4): (Pharyngula:Prim-5, RNA in situ); (Hatching:Long-pec, RNA in situ); 1 more
- perp (p53 apoptosis effector related to pmp22): (Pharyngula:Prim-5, RNA in situ) PMID:15529176
- stat3 (signal transducer and activator of transcription 3 (acute-phase response factor)): (Pharyngula:Prim-5, immunohistochemistry) PMID:16729994
